microRNA set: positive regulation of interferon-alpha production
Species: Homo sapiens
Database: miEAA, miRPathDB GO Biological process mature

microRNAs (2):
- hsa-miR-223-3p
- hsa-miR-146a-5p
